glial cell proliferation
Mus musculus, Gene Ontology annotations

The multiplication or reproduction of glial cells by cell division, resulting in the expansion of their population. Glial cells exist throughout the nervous system, and include Schwann cells, astrocytes, and oligodendrocytes among others.

Identifier: GO:0014009
Synonyms: glia proliferation
Parent terms: is a cell population proliferation; part of gliogenesis
Child terms with annotated genes: Schwann cell proliferation (2); microglial cell proliferation (9)
Aspect: biological process
Evidence codes: IDA direct assay; IEA electronic annotation; IGI genetic interaction; IMP mutant phenotype; ISO sequence orthology

Genes annotated directly (13):
- Nfia (nuclear factor I/A): acts upstream of or within, IMP PMID:31128945; IMP PMID:33004674
- Cntnap2 (contactin associated protein-like 2): involved in, IMP (occurs in hippocampus) PMID:27785461
- Lepr (leptin receptor): acts upstream of or within, IGI with Epm2a PMID:28973665
- Eef2 (eukaryotic translation elongation factor 2): involved in, IEA
- Shank3 (SH3 and multiple ankyrin repeat domains 3): involved in, IMP (occurs in hippocampus) PMID:27785461
- Nfix (nuclear factor I/X): acts upstream of or within, IMP PMID:31128945; IMP PMID:33004674
- Penk (preproenkephalin): involved in, IEA
- Nfib (nuclear factor I/B): acts upstream of or within, IMP PMID:31128945; IMP PMID:33004674
- Sox4 (SRY (sex determining region Y)-box 4): involved in, IMP PMID:20147379
- Areg (amphiregulin): involved in, ISO; IEA
- Lgi4 (leucine-rich repeat LGI family, member 4): acts upstream of or within, IDA (occurs in dorsal root ganglion) PMID:21068328; IDA (occurs in sympathetic ganglion) PMID:21068328; IDA (occurs in enteric nervous system) PMID:21068328
- Epm2a (epilepsy, progressive myoclonic epilepsy, type 2 gene alpha): acts upstream of or within, IGI with Lepr PMID:28973665
- Sox11 (SRY (sex determining region Y)-box 11): involved in, IMP PMID:20147379

Further genes annotated to more specific terms (11):
Csf1r Il33 Il34 Nf2 Cx3cl1 Trem2 Clu Gba1 Ndp Csf1 Ctnnb1
